Organism: Homo sapiens
Source: Enrichr library Jensen COMPARTMENTS
Set type: proteins located in a subcellular compartment
Resource: http://compartments.jensenlab.org/

Genes (107):
ACE ADAM2 ADH4 ALLC ANPEP ARPP21 ATP5MF CBX8 CHMP2A CHRNB2 CLINT1 CLTB CLU CMAS CPOX CPQ CPSF4 CTRC CUL2 CYP1A2 CYP26A1 CYP2C19 CYP2C8 CYP2C9 CYP2D6
CYP3A4 CYP4V2 DCLK3 DDR2 DLL1 DNPH1 EBF1 EFS FADS2 FGA FHL2 FKBP10 FKBP2 FMOD GGT1 GGT2P GNAS GPR15 GREM1 GRIK5 H1-1 HACD3 HAND2 HRH2 HSPD1
KRT1 KRT10 KRT13 KRT16 KRT17 KRT19 LGALS3BP LIPE LLGL1 LOX LOXL1 LOXL2 LRRC4C LUM MAPK8IP3 MARCKSL1 MATK MGAM MIER1 MYBPH NAAA NF1 NME1-NME2 NNT NPEPPS
PDCL PDCL2 PDIA6 PGK1 PHLDA2 PLCB3 PLOD1 PLOD2 PLOD3 POMC PPFIA1 PPFIA3 PPIB PPIG PRL PUM3 REG1A SEM1 SHBG SNORD43 SPX ST20 SULT2A1 TADA3 TMEM38B
TNXB TP63 TWIST1 UGT1A1 UGT1A6 UGT2B7 WDFY2

Gene list: light-harvesting complex, core complex
